Organism: Homo sapiens
Source: Harmonizome
curated annotations of genes with biological processes

HAAO, KYNU (quinolinate biosynthetic process; The chemical reactions and pathways resulting in the formation of quinolinate, the anion of quinolinic acid, also known as 2,3-pyridinedicarboxylic acid. (Gene Ontology, GO_0019805))
NUDT5, RPIA (D-ribose metabolic process; The chemical reactions and pathways involving D-ribose (ribo-pentose). As beta-D-ribofuranose, D-ribose forms the glycose group of all ribonucleosides, ribonucleotides and ribonucleic acids, and also of ribose phosphates, various glycosides, some coenzymes and some forms of vitamin B12. (Gene Ontology, GO_0006014))
CD74, FFAR2, FFAR3 (regulation of peptide secretion; Any process that modulates the frequency, rate, or extent of peptide secretion. (Gene Ontology, GO_0002791))
ARID5A, ELAVL4, LARP4B, RBM24, TENT4A, TENT4B (positive regulation of 3'-UTR-mediated mRNA stabilization)
OTUD4, PARK7, UBXN1 (regulation of protein K48-linked deubiquitination; Any process that modulates the frequency, rate or extent of protein K48-linked deubiquitination. (Gene Ontology, GO_1903093))
CDC20 (metaphase/anaphase transition of meiotic cell cycle)
VANGL2 (cell migration involved in kidney development; The orderly movement of a cell from one site to another that will contribute to the progression of the kidney over time, from its formation to the mature organ. (Gene Ontology, GO_0035787))
IFNG, TNF (positive regulation of vitamin metabolic process; Any process that activates or increases the frequency, rate or extent of the chemical reactions and pathways involving a vitamin, one of a number of unrelated organic substances that occur in many foods in small amounts and that are necessary in trace amounts for the normal metabolic functioning of the body. (Gene Ontology, GO_0046136))
TH (epinephrine biosynthetic process; The chemical reactions and pathways resulting in the formation of epinephrine, a hormone produced by the medulla of the adrenal glands that increases heart activity, improves the power and prolongs the action of muscles, and increases the rate and depth of breathing. It is synthesized by the methylation of norepinephrine. (Gene Ontology, GO_0042418))
AQP8 (methylammonium transport)
IFNG (regulation of fructose 1,6-bisphosphate metabolic process; Any process that modulates the rate, frequency or extent of fructose 1,6-bisphosphate metabolism. Fructose 1,6-bisphosphate metabolism is the chemical reactions and pathways involving fructose 1,6-bisphosphate, also known as FBP. The D enantiomer is a metabolic intermediate in glycolysis and gluconeogenesis. (Gene Ontology, GO_0060551))
HPRT1, PRTFDC1 (guanine salvage; Any process that generates guanine, 2-amino-6-hydroxypurine, from derivatives of it without de novo synthesis. (Gene Ontology, GO_0006178))
SLC25A42 (AMP transport; The directed movement of AMP, adenosine monophosphate, into, out of or within a cell, or between cells, by means of some agent such as a transporter or pore. (Gene Ontology, GO_0080121))
JAGN1, LBR, LEF1 (neutrophil differentiation; The process in which a myeloid precursor cell acquires the specialized features of a neutrophil. (Gene Ontology, GO_0030223))
GBA1, GBA2, GBA3 (glucosylceramide catabolic process; The chemical reactions and pathways resulting in the breakdown of glucosylceramides, any compound formed by the replacement of the glycosidic hydroxyl group of a cyclic form of glucose by a ceramide group. (Gene Ontology, GO_0006680))
ABCA3 (positive regulation of protein homooligomerization; Any process that activates or increases the frequency, rate or extent of protein homooligomerization. (Gene Ontology, GO_0032464))
CR1, IL13, IL4 (negative regulation of complement-dependent cytotoxicity; Any process that stops, prevents or reduces the frequency, rate or extent of complement-dependent cytotoxicity. (Gene Ontology, GO_1903660))
CXXC1, CYP19A1, HSD17B11, HSD17B6 (androgen catabolic process; The chemical reactions and pathways resulting in the breakdown of androgens, C19 steroid hormones that can stimulate the development of male sexual characteristics. (Gene Ontology, GO_0006710))
FNTA (peptide pheromone maturation)
HLCS (response to biotin; Any process that results in a change in state or activity of a cell or an organism (in terms of movement, secretion, enzyme production, gene expression, etc.) as a result of a biotin stimulus. (Gene Ontology, GO_0070781))
SLC3A2, SLC43A2, SLC7A5 (phenylalanine transport)
SLC6A2, SLC6A3, SNCA (dopamine uptake involved in synaptic transmission; The directed movement of dopamine into a presynaptic neuron or glial cell. In this context, dopamine is a catecholamine neurotransmitter and a metabolic precursor of noradrenaline and adrenaline. (Gene Ontology, GO_0051583))
HES5, LDLR, NOG, NR1D1, TREM2, TTF2 (negative regulation of astrocyte differentiation; Any process that stops, prevents, or reduces the frequency, rate or extent of astrocyte differentiation. (Gene Ontology, GO_0048712))
ACMSD (regulation of L-tryptophan metabolic process)
UCK1, UCK2 (UMP salvage; Any process which produces UMP, uridine monophosphate, from derivatives of it (e.g. cytidine, uridine, cytosine) without de novo synthesis. (Gene Ontology, GO_0044206))
ABCA2, ARV1, NUS1, TMEM97 (regulation of intracellular sterol transport; Any process that modulates the frequency, rate or extent of the directed movement of sterols within cells. (Gene Ontology, GO_0032380))
OPRM1 (negative regulation of Wnt protein secretion; Any process that stops, prevents, or reduces the frequency, rate or extent of the controlled release of a Wnt protein from a cell. (Gene Ontology, GO_0061358))
ABCG1, VLDLR (glycoprotein transport; The directed movement of a glycoprotein, any protein that contains covalently bound glycose (i.e. monosaccharide) residues, into, out of or within a cell, or between cells, by means of some agent such as a transporter or pore. (Gene Ontology, GO_0034436))
GSDMB, GSDMD, GSDME, GZMA, NINJ1 (pyroptotic cell death)
APLNR, ATP2B4, FOXO1, LMNA, MLIP, PPARG (negative regulation of cardiac muscle adaptation; Any process that decreases the rate, extent or frequency of the process in which cardiac muscle adapts, with consequent modifications to structural and/or functional phenotypes, in response to a stimulus. Stimuli include contractile activity, loading conditions, substrate supply, and environmental factors. (Gene Ontology, GO_0010616))

Collection: GO Biological Process Annotations 2025
